GO term: oligodendrocyte differentiation
Species: Xenopus laevis
Database: Gene Ontology annotations
Description: The process in which a relatively unspecialized cell acquires the specialized features of an oligodendrocyte. An oligodendrocyte is a type of glial cell involved in myelinating the axons of neurons in the central nervous system.
Identifier: GO:0048709
Parent terms: is a glial cell differentiation; part of central nervous system development
Child terms with annotated genes: oligodendrocyte development (1); oligodendrocyte cell fate commitment (1)
Aspect: biological process
Evidence codes: IEA electronic annotation; ISS sequence or structural similarity

Genes annotated directly (2):
- olig2.L (oligodendrocyte lineage transcription factor 2 L homeolog): acts upstream of or within, IEA
- sox10.L (SRY-box 10 L homeolog): acts upstream of or within, ISS
